autosomal recessive cutis laxa type IID
Mus musculus, Alliance of Genome Resources disease annotations

An autosomal recessive cutis laxa type II classic type that is characterized by generalized skin wrinkling with sparse subcutaneous fat and dysmorphic progeroid facial featuret and that has material basis in homozygous mutation in the ATP6V1A gene on chromosome 3q13.

Identifier: DOID:0070129
Synonyms: ARCL2D; AUTOSOMAL RECESSIVE CUTIS LAXA TYPE 2D
Parent terms: is a autosomal recessive cutis laxa type II classic type
Evidence codes: IEA electronic annotation

Associated genes (1):
- Atp6v1a (ATPase, H+ transporting, lysosomal V1 subunit A): implicated via orthology, IEA based on ATP6V1A (Hsa)
